# peptide hormone binding (GO:0017046)

Organism: Mus musculus
Source: miEAA, GO Annotations indirect mature

microRNAs (67):
mmu-miR-1187, mmu-miR-1192, mmu-miR-124-3p, mmu-miR-1264-3p, mmu-miR-15a-5p, mmu-miR-17-5p, mmu-miR-181a-5p, mmu-miR-184-3p, mmu-miR-1843a-5p, mmu-miR-185-5p, mmu-miR-1903, mmu-miR-1949, mmu-miR-1955-3p, mmu-miR-19b-3p, mmu-miR-1a-3p, mmu-miR-207, mmu-miR-223-3p, mmu-miR-24-3p, mmu-miR-28a-5p, mmu-miR-296-5p, mmu-miR-297a-5p, mmu-miR-301b-3p, mmu-miR-3065-5p, mmu-miR-30a-5p, mmu-miR-30e-5p,
mmu-miR-324-3p, mmu-miR-329-3p, mmu-miR-335-3p, mmu-miR-340-5p, mmu-miR-3473a, mmu-miR-362-3p, mmu-miR-362-5p, mmu-miR-369-3p, mmu-miR-374b-5p, mmu-miR-374c-5p, mmu-miR-381-3p, mmu-miR-3969, mmu-miR-450b-3p, mmu-miR-466a-5p, mmu-miR-466d-5p, mmu-miR-466e-5p, mmu-miR-466f-3p, mmu-miR-466h-5p, mmu-miR-466i-3p, mmu-miR-466i-5p, mmu-miR-466j, mmu-miR-466k, mmu-miR-466l-3p, mmu-miR-466l-5p, mmu-miR-466m-5p,
mmu-miR-466n-5p, mmu-miR-466p-5p, mmu-miR-467f, mmu-miR-495-3p, mmu-miR-503-5p, mmu-miR-5098, mmu-miR-5101, mmu-miR-539-3p, mmu-miR-592-5p, mmu-miR-599, mmu-miR-669m-3p, mmu-miR-669m-5p, mmu-miR-669n, mmu-miR-692, mmu-miR-708-5p, mmu-miR-882, mmu-miR-9-5p
